ZC3H8 (zinc finger CCCH-type containing 8) (part 1 of 3)
Homo sapiens, GTRD 20.06

Method: at least one ChIP-seq meta-cluster of the factor in the promoter, -1000 to +100 bp from the transcription start site

Bound genes (7586):
A3GALT2, AAAS, AADACL2, AAGAB, AARSD1, AASDHPPT, AASS, AATBC, ABALON, ABCA11P, ABCA15P, ABCA4, ABCA7, ABCB6, ABCB7, ABCB8, ABCB9, ABCC1, ABCC11, ABCC3, ABCC4, ABCC8, ABCD3, ABCD4, ABCF1,
ABHD10, ABHD11, ABHD13, ABHD14A-ACY1, ABHD14B, ABHD16A, ABHD17B, ABHD2, ABI2, ABITRAM, ABLIM1, ABR, ABRACL, ABRAXAS2, ABT1, AC002310.2, AC002551.1, AC003991.1, AC004160.1, AC004471.1, AC004584.1, AC004771.4, AC004803.1, AC004830.2, AC004839.2,
AC005256.1, AC005342.1, AC005520.5, AC005523.1, AC005540.1, AC005696.1, AC005722.4, AC005759.1, AC005837.4, AC005871.1, AC005906.2, AC005920.3, AC005972.1, AC005972.3, AC006435.1, AC006449.6, AC006504.7, AC006581.2, AC007029.1, AC007249.1, AC007375.3, AC007406.1, AC007991.2, AC008073.1, AC008147.1,
AC008264.2, AC008572.1, AC008655.1, AC008667.3, AC008686.1, AC008738.1, AC008738.2, AC008869.1, AC008897.2, AC009088.2, AC009154.2, AC009163.1, AC009292.2, AC009309.1, AC009498.1, AC009522.1, AC009720.1, AC010198.1, AC010271.2, AC010273.3, AC010319.5, AC010327.5, AC010333.1, AC010487.3, AC010761.5,
AC010969.2, AC011120.1, AC011373.1, AC011374.1, AC011462.3, AC011466.1, AC011481.1, AC011491.3, AC011498.1, AC011511.3, AC011726.2, AC011815.1, AC012150.1, AC012451.1, AC012456.2, AC013356.3, AC013391.2, AC013391.3, AC013565.3, AC015563.2, AC015819.2, AC015878.2, AC015917.2, AC016027.1, AC016526.4,
AC016831.1, AC017048.3, AC017100.1, AC017104.3, AC018445.1, AC018521.7, AC018616.1, AC018761.2, AC018761.3, AC019349.1, AC020658.4, AC020922.4, AC021016.3, AC022098.4, AC022146.2, AC022154.1, AC022201.2, AC022364.1, AC022509.4, AC022784.3, AC023509.3, AC024909.1, AC025162.2, AC025442.1, AC025766.1,
AC026108.1, AC026191.1, AC026202.3, AC027307.1, AC027682.4, AC027779.1, AC034102.3, AC036101.1, AC040914.1, AC044849.1, AC048344.4, AC051619.8, AC051649.1, AC053503.5, AC064807.3, AC067930.1, AC068205.2, AC068389.2, AC068473.5, AC069148.1, AC073115.1, AC073263.2, AC073325.1, AC073389.1, AC073508.3,
AC073657.1, AC073896.4, AC078852.2, AC078880.2, AC079031.2, AC079305.1, AC079313.2, AC083880.1, AC084030.1, AC084125.1, AC084346.1, AC084809.1, AC087190.1, AC087239.1, AC087388.1, AC087392.5, AC087623.1, AC087627.1, AC087752.3, AC090115.1, AC090844.2, AC090952.2, AC091053.2, AC091212.1, AC091271.1,
AC091564.2, AC092119.2, AC092142.2, AC092162.2, AC092327.2, AC092338.1, AC092431.1, AC092435.3, AC092468.1, AC092590.1, AC092652.2, AC092811.1, AC092839.2, AC092944.1, AC093248.1, AC093424.1, AC093503.1, AC093512.1, AC093523.1, AC093904.1, AC096745.2, AC096921.2, AC096996.2, AC097372.1, AC098934.4,
AC099524.1, AC100791.2, AC103702.1, AC103724.3, AC103858.1, AC104051.1, AC104123.1, AC104187.1, AC104316.2, AC104564.4, AC104653.2, AC104695.4, AC105935.1, AC106037.3, AC106739.1, AC106874.1, AC107375.1, AC108134.2, AC108868.2, AC109322.1, AC110769.2, AC114489.1, AC114730.1, AC114781.2, AC114956.3,
AC116366.1, AC116609.2, AC116913.1, AC118658.1, AC119424.1, AC120024.1, AC121761.2, AC123595.2, AC124067.4, AC124283.1, AC124861.1, AC125421.1, AC125494.1, AC125603.1, AC127002.2, AC127521.1, AC129510.2, AC130343.2, AC130456.5, AC133550.3, AC133552.5, AC133634.1, AC134043.2, AC134312.3, AC134312.6,
AC135050.5, AC135166.1, AC135279.4, AC137936.1, AC138028.4, AC139493.2, AC142472.1, AC145285.3, AC234772.2, AC234917.1, AC243967.3, AC244034.2, AC245014.3, AC245052.1, AC245100.1, AC245140.2, AC254629.1, AC254633.1, ACAA1, ACACA, ACAD10, ACAD11, ACAD8, ACADSB, ACADVL,
ACAN, ACBD4, ACBD5, ACD, ACE3P, ACIN1, ACKR3, ACLY, ACO2, ACOT11, ACOT7, ACOT8, ACOX1, ACOX2, ACOX3, ACP4, ACP6, ACP7, ACSL1, ACSL5, ACSL6, ACSM1, ACSS2, ACSS3, ACTA2,
ACTB, ACTBL2, ACTG1, ACTG1P25, ACTL6A, ACTMAP, ACTR10, ACTR3, ACTR3B, ACTR6, ACYP2, AD001527.1, ADAD1P2, ADAM15, ADAM19, ADAMTS17, ADAMTS7P4, ADAMTSL4, ADAMTSL5, ADAP1, ADAP2, ADAR, ADAT1, ADCK5, ADCYAP1R1,
ADD1, ADGRB2, ADGRE2, ADGRE3, ADGRF1, ADGRF3, ADGRG1, ADGRL1-AS1, ADH5, ADHFE1, ADISSP, ADK, ADNP, ADNP2, ADO, ADORA2B, ADPGK, ADPRHL1, ADPRM, ADPRS, ADRA1A, ADRB2, ADRM1, AF064858.3, AF111167.1,
AF129075.2, AFAP1L1, AFF1, AFG1L, AFG2A, AFG2B, AFG3L1P, AFTPH, AGA, AGAP2-AS1, AGBL3, AGFG1, AGFG2, AGGF1, AGO2, AGPAT4, AHCY, AHCYL2, AHI1, AHSA1, AIDA, AIF1L, AIMP1, AIRIM, AJ003147.2,
AK2, AK9, AKAP12, AKAP13, AKAP3, AKAP5, AKAP8L, AKAP9, AKIRIN2, AKNAD1, AKR1B1, AKR1C6P, AKR1D1, AKT2, AL008635.1, AL008721.2, AL009181.1, AL020996.1, AL021578.1, AL021878.2, AL022323.2, AL023881.1, AL031281.2, AL031710.2, AL034374.1,
AL034428.1, AL034548.1, AL049536.1, AL049612.1, AL049629.1, AL049829.2, AL049840.4, AL096828.3, AL109936.2, AL118558.3, AL121612.1, AL121672.3, AL121820.2, AL121890.5, AL132796.1, AL132801.1, AL132857.1, AL133215.1, AL133387.2, AL133520.1, AL133553.1, AL136090.1, AL136301.1, AL137009.1, AL137802.2,
AL137856.1, AL138760.1, AL138767.1, AL138831.1, AL138899.1, AL138966.2, AL139035.1, AL139241.1, AL139412.1, AL139807.1, AL157813.1, AL158151.3, AL160035.1, AL160271.2, AL160291.1, AL160313.2, AL160411.1, AL161668.1, AL161756.1, AL161937.1, AL162231.2, AL162591.2, AL162595.2, AL162724.1, AL163953.1,
AL353708.1, AL353708.3, AL353743.2, AL353801.1, AL353803.2, AL354813.1, AL354919.2, AL355097.1, AL355490.2, AL356481.3, AL356488.2, AL357140.2, AL358334.3, AL358393.1, AL358472.4, AL358790.1, AL358933.1, AL359397.1, AL359636.1, AL359643.2, AL359682.1, AL359878.1, AL360012.1, AL360182.2, AL365181.1,
AL365436.2, AL390066.1, AL391095.3, AL445248.1, AL445471.2, AL451042.1, AL512380.2, AL512785.1, AL513190.1, AL513211.1, AL583722.1, AL589863.1, AL590714.1, AL590867.1, AL592166.1, AL592211.1, AL592295.4, AL627171.1, AL645608.1, AL645939.4, AL672277.1, ALDH1A2, ALDH1A3, ALDH3A1, ALDH3B1,
ALDH3B2, ALDH4A1, ALDH5A1, ALDOA, ALDOC, ALG1, ALG10, ALG10B, ALG11, ALG1L5P, ALG3, ALG5, ALK, ALKBH1, ALKBH2, ALKBH3, ALKBH5, ALKBH6, ALOX12B, ALOX15B, ALPL, ALS2, ALYREF, AMBRA1, AMFR,
AMHR2, AMIGO1, AMN1-AS1, AMOTL1, AMPD2, AMPD3, AMZ2, ANAPC1, ANAPC10, ANAPC16, ANAPC2, ANAPC5, ANAPC7, ANGEL1, ANGPTL8, ANK2, ANKFN1, ANKHD1, ANKHD1-DT, ANKHD1-EIF4EBP3, ANKIB1, ANKK1, ANKMY1, ANKMY2, ANKRA2,
ANKRD11, ANKRD11-AS2, ANKRD11-AS3, ANKRD13A, ANKRD13B, ANKRD13C, ANKRD17, ANKRD17-DT, ANKRD23, ANKRD28, ANKRD29, ANKRD34A, ANKRD39, ANKRD40, ANKRD42, ANKRD42-DT, ANKRD50, ANKRD52, ANKRD54, ANKRD6, ANKRD61, ANKS6, ANO1, ANO6, ANO7,
ANO9, ANP32E, ANPEP, ANTKMT, ANTXR2, ANXA11, ANXA2, ANXA2R, ANXA4, ANXA9, AOPEP, AOX1, AP000439.3, AP000640.1, AP000697.1, AP000757.2, AP000769.2, AP000781.1, AP000864.1, AP000941.1, AP001029.1, AP001065.2, AP001107.3, AP001107.5, AP001178.1,
AP001267.1, AP001372.1, AP001437.1, AP001615.1, AP002358.1, AP002770.1, AP003031.1, AP003068.1, AP003119.3, AP003385.3, AP003419.3, AP003555.1, AP004609.3, AP005137.2, AP005264.1, AP005273.1, AP005329.3, AP005482.3, AP1B1, AP1G1, AP1G2, AP1S1, AP2B1, AP2M1, AP2S1,
AP3B1, AP3M1, AP3M2, AP3S2, AP4B1, AP4E1, AP4M1, AP5M1, AP5S1, AP5Z1, APBA2, APBA3, APBB2, APBB3, APC2, APEH, APH1A, APH1B, API5, APLF, APOA4, APOBEC3A, APOBEC3B, APOBEC3H, APOC2,
APOOL, APRG1, APTX, AQP5, AQP5-AS1, AQP7, AQP8, AQR, ARAF, ARAP1, ARAP1-AS2, ARAP2, ARB2A, AREG, AREL1, ARF1, ARF4, ARFGAP2, ARFGEF2, ARG2, ARGLU1, ARHGAP1, ARHGAP11A, ARHGAP11B-DT, ARHGAP15,
ARHGAP19, ARHGAP19-SLIT1, ARHGAP24, ARHGAP26, ARHGAP27, ARHGAP28, ARHGAP32, ARHGAP40, ARHGAP42-AS1, ARHGAP44, ARHGAP5, ARHGEF1, ARHGEF10, ARHGEF10L, ARHGEF11, ARHGEF12, ARHGEF16, ARHGEF17, ARHGEF2, ARHGEF26, ARHGEF26-AS1, ARHGEF37, ARID1A, ARID1B, ARID4A,
ARIH1, ARK2C, ARK2N, ARL13B, ARL14EP, ARL14EPL, ARL16, ARL2, ARL2BPP10, ARL4A, ARL5B, ARL6IP1, ARL6IP4, ARL6IP5, ARL6IP6, ARMC1, ARMC12, ARMC6, ARMC7, ARMCX5, ARMCX5-GPRASP2, ARMH3, ARMH4, ARPC3, ARPC4,
ARPC4-TTLL3, ARPC5L, ARPP19, ARRB2, ARRDC1, ARRDC2, ARRDC4, ARSA, ARSB, ARSJ, ART1, ARTN, ASAH1, ASAH2B, ASB15-AS1, ASB16-AS1, ASB2, ASB7, ASB9, ASCC2, ASF1A, ASF1B, ASGR1, ASIC1, ASIC4,
ASPDH, ASPG, ASPM, ASS1P4, ASXL1, ATAD2, ATAD3A, ATAD3C, ATAD5, ATAT1, ATE1, ATF3, ATF4, ATF6, ATF6-DT, ATF6B, ATF7, ATF7-NPFF, ATF7IP, ATG101, ATG16L2, ATG3, ATG4A, ATG4C, ATG7,
ATG9B, ATIC, ATL2, ATL3, ATMIN, ATOH1, ATOSB, ATOX1, ATP11A, ATP11B, ATP11C, ATP13A1, ATP13A3, ATP1B3, ATP2A2, ATP2C1, ATP5F1B, ATP5F1D, ATP5IF1, ATP5MC2, ATP5MC3, ATP5MF, ATP5MF-PTCD1, ATP5MFP1, ATP5MG,
ATP5MK, ATP5PB, ATP5PD, ATP5PDP1, ATP5PF, ATP5PO, ATP6V0A1, ATP6V0CP3, ATP6V1B1-AS1, ATP6V1E1, ATP6V1F, ATP6V1G1, ATP6V1G1P5, ATP6V1G2, ATP6V1G2-DDX39B, ATP7B, ATP8A1, ATP8B1-AS1, ATP8B2, ATP8B3, ATP9B, ATPSCKMT, ATRX, ATXN1L, ATXN2L,
ATXN3, ATXN7L1, ATXN7L3, ATXN7L3-AS1, AUP1, AURKA, AURKAIP1, AURKB, AXDND1, AXIN1, AXIN2, AXL, AZGP1P2, AZIN2, B2M, B3GALNT2, B3GALT5-AS1, B3GAT3, B3GNT7, B3GNT8, B4GALNT1, B4GALT2, B4GALT4, B4GALT6, B4GAT1,
B9D2, BAALC, BACC1, BACE1, BACE2, BACH2, BAG6, BANF1, BANP, BAP1, BAX, BAZ1A, BBC3, BBIP1, BBLN, BBS1, BBS10, BBS12, BBS4, BBX, BCAM, BCAN, BCAP29, BCAP31, BCAR3,
BCAS2, BCAS3, BCL11A, BCL2L13, BCL2L15, BCL2L2, BCL2L2-PABPN1, BCL3, BCL7A, BCLAF1, BCR, BDKRB1, BDP1, BECN1, BEGAIN, BEND3, BEND7, BEST1, BEST3, BET1, BFAR, BFSP1, BHLHE40, BHLHE40-AS1, BICD1-AS1,
BICD2, BICRAL, BIK, BIN1, BIRC5, BIVM, BLACAT1, BLCAP, BLOC1S1, BLOC1S3, BLOC1S5, BLOC1S5-TXNDC5, BLOC1S6, BLTP1, BLTP2, BLTP3A, BMAL1, BMERB1, BMF, BMI1, BMP1, BMS1P1, BMS1P4, BMS1P4-AGAP5, BNIP1,
BNIP3P44, BOLA1, BPI, BPIFA1, BPNT1, BPNT2, BRAF, BRAP, BRAT1, BRCA1, BRCA2, BRD10, BRD2, BRD4, BRD9, BRD9P1, BRF2, BRI3, BRI3BP, BRINP3, BRINP3-DT, BRIP1, BROX, BSCL2, BSDC1,
BSG, BTBD9, BTC, BTD, BTF3, BTG1, BTG2, BTG2-DT, BTK, BUB1, BUB1B, BUB3, BUD13, BUD13-DT, BUD31, BX284668.6, BYSL, BZW1, BZW1-AS1, BZW2, C10orf88, C10orf90, C11orf24, C11orf65, C11orf71,
C12orf43, C12orf57, C12orf60, C12orf76, C14orf93, C16orf95-DT, C17orf75, C18orf32, C18orf54, C19orf12, C19orf33, C19orf38, C19orf44, C19orf48P, C19orf53, C1GALT1, C1orf105, C1orf159, C1orf167, C1orf174, C1orf210, C1orf54, C1orf74, C1QL4, C1QTNF1,
C1QTNF2, C1QTNF6, C1RL, C20orf96, C22orf46P, C2CD2L, C2CD4C, C2CD4D, C2CD5, C2orf42, C2orf68, C2orf76, C2orf92, C3orf18, C3orf38, C3orf52, C3P1, C4orf33, C4orf36, C4orf46, C5AR1, C5AR2, C5orf15, C5orf22, C5orf24,
C5orf47, C6orf52, C6orf62, C8G, C8orf44, C8orf58, C8orf82, C9, C9orf72, C9orf85, CA5A, CA5BP1, CAAP1, CAB39, CAB39L, CABIN1, CABLES2, CABP1, CACNA1A, CACNA1S, CACNB1, CACTIN, CACYBP, CADPS, CAGE1,
CALCA, CALCOCO2, CALCRL, CALM1, CALM2, CALM3, CALR3, CAMK1, CAMK2B, CAMK2D, CAMKK1, CAMKMT, CAMLG, CAMTA1, CAMTA2, CAND1, CANX, CAP2, CAPG, CAPN1, CAPN10, CAPN2, CAPN3, CAPRIN1, CAPRIN2,
CAPS2, CAPZA1, CARD10, CARD19, CARD8, CARF, CARMIL1, CARNMT1, CARS1, CARS2, CASC3, CASKIN2, CASP6, CASP8, CASP9, CASQ1, CASTOR1, CATIP, CATSPERG, CATSPERQ, CAV2, CBFB, CBL, CBLN2, CBLN3,
CBR4, CBX6, CBY1, CC2D1A, CC2D1B, CC2D2A, CCAR1, CCAR2, CCDC102A, CCDC102B, CCDC107, CCDC116, CCDC12, CCDC121, CCDC124, CCDC125, CCDC126, CCDC142, CCDC149, CCDC15, CCDC159, CCDC162P, CCDC163, CCDC174, CCDC180,
CCDC182, CCDC191, CCDC25, CCDC3, CCDC30, CCDC32, CCDC33, CCDC40, CCDC47, CCDC51, CCDC57, CCDC59, CCDC61, CCDC77, CCDC8, CCDC80, CCDC86, CCDC87, CCDC88A, CCDC88C, CCDC91, CCL27, CCM2, CCNA2, CCNB1IP1,
CCNC, CCND1, CCND3, CCNE1, CCNF, CCNG2, CCNH, CCNI, CCNK, CCNL1, CCNL2, CCNT1, CCNT2, CCNYL1, CCNYL2, CCNYL7, CCP110, CCPG1, CCR1, CCR10, CCR3, CCS, CCSER1, CCT2, CCT3,
CCT5, CCT6A, CCT7, CCZ1P1, CD101-AS1, CD109, CD109-AS1, CD151, CD163L1, CD200R1L, CD22, CD226, CD24P5, CD276, CD2AP, CD300E, CD300LF, CD300LG, CD3D, CD4, CD40, CD81, CD82, CD83P1, CD9,
CDADC1, CDAN1, CDC14A, CDC14B, CDC20, CDC20-DT, CDC23, CDC25A, CDC26, CDC42, CDC42BPA, CDC42BPG, CDC42EP3, CDC42SE1, CDC45, CDC5L, CDCA2, CDCA3, CDCA5, CDCA7, CDCA7L, CDCA8, CDCP1, CDH1, CDH13-AS2,
CDH24, CDH26, CDH3, CDH4, CDHR3, CDIPT, CDIPTOSP, CDK1, CDK10, CDK11B, CDK12, CDK2, CDK20, CDK4, CDK5RAP1, CDK5RAP2, CDKAL1, CDKL1, CDKL3, CDKN1B, CDKN2A, CDKN2C, CDKN2D, CDON, CDPF1,
CDR2, CDS2, CDT1, CDX2, CEACAM1, CEACAM19, CEACAMP10, CEBPB-AS1, CELA2B, CELF1, CELSR1, CELSR2, CENPA, CENPB, CENPE, CENPF, CENPK, CENPL, CENPO, CENPP, CENPT, CENPU, CENPV, CENPW, CEP112,
CEP120, CEP128, CEP131, CEP152, CEP162, CEP164, CEP170B, CEP350, CEP41, CEP57, CEP57L1, CEP68, CEP72, CEP85L, CEP89, CEP95, CEPT1, CERCAM, CERK, CERS3, CES5A, CFAP119, CFAP20, CFAP210, CFAP298,
CFAP298-TCP10L, CFAP410, CFAP418, CFAP43, CFAP45, CFAP52, CFAP57, CFAP61, CFAP65, CFAP68, CFAP69, CFAP74, CFAP77, CFAP92, CFAP95, CFAP95-DT, CFAP96, CFB, CFL1, CFL1P1, CFLAR, CGGBP1, CGREF1, CHAF1A, CHCHD2,
CHCHD3, CHCHD6, CHD1L, CHD2, CHD3, CHD4, CHD6, CHD9NB, CHDH, CHEK1, CHEK2, CHIAP1, CHILL1, CHIT1, CHM, CHMP1A, CHMP1B, CHMP3, CHMP4B, CHMP6, CHMP7, CHP1, CHPF, CHRD, CHRM1,
CHROMR, CHST11, CHTOP, CHURC1, CHURC1-FNTB, CIAO2A, CIART, CIC, CIDEB, CIDEC, CIDECP1, CILK1, CIMIP5, CIMIP6, CIP2A, CIRBP, CIRBP-AS1, CIRSR, CITED1, CKAP2L, CKAP4, CKAP5, CKMT2-AS1, CKS1B, CLASP1,
CLCF1, CLCN1, CLCN3, CLDN1, CLDN14-AS1, CLDN23, CLDN4, CLDN5, CLDN7, CLDND1, CLDND1-AS1, CLDND2, CLEC11A, CLEC16A, CLEC4OP, CLGN, CLIC4, CLIP1, CLIP2, CLK1, CLK3, CLN3, CLN5, CLN8, CLNS1A,
CLP1, CLPB, CLPP, CLPTM1, CLPTM1L, CLSTN3, CLTB, CLTC, CLUH, CLYBL, CMC4, CMPK1, CMPK2, CMTM3, CNDP2, CNEP1R1, CNGA1, CNGA4, CNIH1, CNIH4, CNKSR1, CNNM2, CNOT1, CNOT10, CNOT11,
CNOT12, CNOT2, CNP, CNPPD1, CNPY2, CNPY4, CNR2, CNTN2, CNTNAP1, CNTROB, COA1, COA4, COA6, COA6-AS1, COASY, COBL, COG2, COG3, COG4, COG7, COG8, COIL, COL12A1, COL13A1, COL16A1,
COL17A1, COL27A1, COL4A2, COL4A5, COL4A6, COL5A3, COL6A4P1, COL9A3, COLGALT1, COLQ, COMMD1, COMMD6, COMMD9, COMT, COP1, COPB2, COPG1, COPS2, COPS3, COPS4, COPS7A, COPS8, COPS8-DT, COPS9, COPZ1,
COQ10A, COQ2, COQ4, COQ5, COQ6, COQ8B, CORO6, COTL1, COX11, COX15, COX16, COX17, COX18, COX4I1, COX6A1, COX6B2, COX6CP7, COX7A2, COX7A2L, COX7C, COX8A, COXFA4, CP, CPAMD8, CPAP,
CPB1, CPB2-AS1, CPD, CPEB4, CPLANE1, CPNE1, CPNE2, CPNE4, CPNE7, CPQ, CPS1, CPSF1, CPSF3, CPT1C, CPVL, CRACR2A, CRADD, CRBN, CRCP, CREB1, CREB3, CREB3L1, CREB3L2, CREB3L2-AS1, CREB3L4,
CREB5, CRELD1, CREM, CRHR1, CRIPT, CRISPLD2, CRNKL1, CRTAC1, CRTAP, CRTC1, CRYBG1, CRYBG2, CRYL1, CRYZL1, CSE1L, CSE1L-DT, CSGALNACT1, CSK, CSKMT, CSMD2-AS1, CSMD3, CSNK1A1, CSNK1D, CSNK1G3, CSNK2B,
CSPG4, CSPG5, CST9, CSTF1, CSTF2, CSTF2T, CSTPP1, CTB-30L5.1, CTCF, CTDNEP1, CTDP1, CTDP1-DT, CTDSP1, CTDSPL2, CTH, CTNNB1, CTNNBIP1, CTNND1, CTNS, CTSA, CTSB, CTSD, CTSS, CUEDC1, CUEDC2,
CUL2, CUL3, CUL4B, CUTC, CWC15, CWC22, CWC25, CWC27, CWF19L1, CWF19L2, CXCL1, CXXC1, CXXC5, CYB561D1, CYB5B, CYB5D1, CYB5D2, CYB5R3, CYB5R4, CYB5R5, CYC1, CYCS, CYFIP1, CYFIP2, CYLD,
CYP19A1, CYP1A1, CYP1B1, CYP1B1-AS1, CYP20A1, CYP26B1, CYP27B1, CYP2R1, CYP2S1, CYP2U1, CYP39A1, CYP4F44P, CYP4V2, CYP51A1, CYP51A1-AS1, CYREN, CYTH2, DAAM1, DAB1, DAB1-AS1, DAB2, DAB2IP, DACT1, DAG1, DAND5,
DAP3, DAPK1, DARS1, DARS2, DBF4B, DBI, DBR1, DBT, DBX2, DCAF13, DCAF16, DCAF4, DCAF6, DCAF7, DCAF8L2, DCAKD, DCBLD1, DCBLD2, DCD, DCDC2, DCK, DCLK2, DCLK3, DCLRE1B, DCLRE1C,
DCN, DCP1A, DCP1B, DCPH1, DCTN1, DCTN4, DCTN5, DCTPP1, DCUN1D3, DDA1, DDB1, DDB2, DDHD1, DDI2, DDIAS, DDIT3, DDIT4, DDIT4-AS1, DDN, DDR1, DDX11, DDX17, DDX18, DDX19A, DDX19A-DT,
DDX19B, DDX23, DDX25, DDX31, DDX39A, DDX39B, DDX3X, DDX41, DDX42, DDX47, DDX5, DDX50, DDX54, DDX56, DDX6, DDX60L, DECR1, DEDD, DEDD2, DEF6, DEFB121, DEFB122, DEFB124, DENND2A, DENND2B,
DENND2C, DENND4A, DENND4B, DENND4C, DENND6A, DENR, DEPDC1B, DEPDC5, DEPTOR, DERL2, DET1, DFFA, DGAT1, DGCR8, DGKA, DGKG, DGKI, DGUOK, DGUOK-AS1, DHDDS, DHODH, DHPS, DHRS1, DHRS11, DHRS3,
DHTKD1, DHX15, DHX29, DHX30, DHX33, DHX36, DHX38, DHX40, DHX58, DHX8, DHX9, DIAPH1, DIAPH1-AS1, DIAPH2, DIAPH3, DICER1, DIDO1, DIMT1, DIO1, DIP2A, DIP2B, DIP2C, DIPK2A, DIS3, DIS3L,
DISC1, DIXDC1, DKK1, DLAT, DLD, DLG3, DLG4, DLG5, DLGAP1-AS6, DLGAP5, DMAP1, DMKN, DMPK, DMTF1, DMTF1-AS1, DNA2, DNAAF1, DNAAF10, DNAAF11, DNAAF19, DNAAF2, DNAAF3, DNAH12, DNAH14, DNAH17,
DNAH2, DNAH3, DNAH7, DNAI3, DNAI7, DNAJA2, DNAJB11, DNAJB12, DNAJB13, DNAJB2, DNAJB5, DNAJB5-DT, DNAJB6, DNAJB9, DNAJC10, DNAJC13, DNAJC14, DNAJC18, DNAJC19, DNAJC2, DNAJC25, DNAJC25-GNG10, DNAJC27-AS1, DNAJC4, DNAJC5B,
DNAJC5G, DNAJC8, DNALI1, DNASE1L3, DNER, DNHD1, DNMBP, DNMBP-AS1, DNMT1, DNPH1, DNTTIP1, DOC2A, DOCK1, DOCK2, DOCK4, DOCK5, DOCK6, DOCK8, DOK1, DOK3, DOLPP1, DPAGT1, DPCD, DPEP1, DPH1,
DPM3, DPP3, DPP4, DPP8, DPP9, DPPA2, DPPA3P6, DPRXP4, DPY19L4, DPY30, DPYSL3, DRAM2, DRC11, DRC11L, DRC3, DRC8, DRG2, DSCAML1, DSCR10, DSE, DSN1, DST, DSTN, DSTNP2, DSTYK,
DTD1, DTL, DTNA, DTNB, DTX4, DTYMK, DUS1L, DUS2, DUS3L, DUSP1, DUSP10, DUSP11, DUSP12, DUSP13B, DUSP18, DUSP19, DUSP2, DUSP3, DUSP6, DUT, DVL2, DVL3, DXO, DYNC1H1, DYNC2I1,
DYNC2I2, DYNLL1, DYNLT1, DYNLT2B, DYNLT4, DYRK1A, DYRK2, DYRK4, DZANK1, DZIP3, E2F3, E2F4, E2F6, E2F8, EAF1, EAPP, EBLN3P, EBNA1BP2, ECD, ECE2, ECH1, ECHDC1, ECHDC2, ECI1-AS1, ECM1,
ECM1P1, ECT2, EDC3, EDEM3, EDN1, EDRF1, EED, EEF1A1, EEF1A1P45, EEF1AKMT3, EEF1B2, EEF1G, EEIG1, EFCAB14, EFCAB7, EFHB, EFNA3, EFNA4, EFNA4-EFNA3, EFTUD2, EGF, EGFL7, EGLN1, EGLN2, EGLN3,
EGR1, EGR2, EGR3, EHBP1, EHBP1L1, EHD1, EHMT1, EHMT2, EIF1, EIF1AD, EIF2AK3, EIF2AK3-DT, EIF2B1, EIF2B3, EIF2B4, EIF2B5, EIF2S2, EIF2S3, EIF2S3P1, EIF3A, EIF3B, EIF3D, EIF3F, EIF3G, EIF3H,
EIF3I, EIF3K, EIF4A1, EIF4A2, EIF4A3, EIF4B, EIF4E3, EIF4ENIF1, EIF4G1, EIF4G2, EIF4G3, EIF5A2, EIF5AP2, EIF6, EIPR1, ELAC1, ELAC2, ELF1, ELF3, ELK3, ELK4, ELL, ELL2, ELL3, ELMO1,
ELMO2, ELMOD2, ELN, ELN-AS1, ELOC, ELOF1, ELOVL5, ELOVL6, ELOVL7, ELP1, ELP2, ELP3, ELP4, ELP5, EMC1-AS1, EMC10, EMC3, EMC4, EMC6, EMC7, EMC8, EMC9, EME1, EME2, EMG1,
EMG1-1, EML2, EMP1, EMSY, EMSY-DT, ENDOD1, ENDOU, ENDOV, ENGASE, ENKD1, ENO2, ENPP2, ENPP3, ENSG00000105793, ENSG00000111671, ENSG00000112541, ENSG00000120341, ENSG00000120709, ENSG00000124224, ENSG00000130703, ENSG00000133808, ENSG00000133961, ENSG00000137843, ENSG00000139323, ENSG00000144455,
ENSG00000144785, ENSG00000145391, ENSG00000145979, ENSG00000149557, ENSG00000151327, ENSG00000158747, ENSG00000159216, ENSG00000163156, ENSG00000164053, ENSG00000166272, ENSG00000166848, ENSG00000167807, ENSG00000170919, ENSG00000172746, ENSG00000175170, ENSG00000176700, ENSG00000176912, ENSG00000177738, ENSG00000180385, ENSG00000180389, ENSG00000182621, ENSG00000182912, ENSG00000183586, ENSG00000185168, ENSG00000186854,
ENSG00000196295, ENSG00000196826, ENSG00000197099, ENSG00000197182, ENSG00000197912, ENSG00000197943, ENSG00000198106, ENSG00000198948, ENSG00000200084, ENSG00000203855, ENSG00000204055, ENSG00000204188, ENSG00000204584, ENSG00000205625, ENSG00000206828, ENSG00000212994, ENSG00000213160, ENSG00000213509, ENSG00000213644, ENSG00000213904, ENSG00000214559, ENSG00000214772, ENSG00000214826, ENSG00000214875, ENSG00000214900,
ENSG00000215006, ENSG00000215067, ENSG00000215381, ENSG00000216621, ENSG00000216775, ENSG00000217824, ENSG00000219993, ENSG00000221184, ENSG00000223398, ENSG00000223419, ENSG00000223473, ENSG00000223478, ENSG00000223503, ENSG00000223546, ENSG00000223635, ENSG00000223679, ENSG00000223725, ENSG00000223768, ENSG00000223797, ENSG00000223815, ENSG00000223867, ENSG00000224032, ENSG00000224157, ENSG00000224321, ENSG00000224447,
ENSG00000224467, ENSG00000224505, ENSG00000224579, ENSG00000224602, ENSG00000224620, ENSG00000224647, ENSG00000224786, ENSG00000224888, ENSG00000224897, ENSG00000225173, ENSG00000225401, ENSG00000225486, ENSG00000225506, ENSG00000225511, ENSG00000225742, ENSG00000225760, ENSG00000225938, ENSG00000225969, ENSG00000226133, ENSG00000226355, ENSG00000226419, ENSG00000226510, ENSG00000226595, ENSG00000226659, ENSG00000226789,
ENSG00000226803, ENSG00000226853, ENSG00000226862, ENSG00000226864, ENSG00000226912, ENSG00000226945, ENSG00000226965, ENSG00000227036, ENSG00000227154, ENSG00000227176, ENSG00000227383, ENSG00000227432, ENSG00000227543, ENSG00000227671, ENSG00000227702, ENSG00000227803, ENSG00000227832, ENSG00000227938, ENSG00000228015, ENSG00000228037, ENSG00000228175, ENSG00000228261, ENSG00000228288, ENSG00000228327, ENSG00000228340,
ENSG00000228393, ENSG00000228624, ENSG00000228643, ENSG00000228782, ENSG00000228801, ENSG00000228839, ENSG00000228909, ENSG00000228917, ENSG00000228933, ENSG00000229167, ENSG00000229204, ENSG00000229221, ENSG00000229259, ENSG00000229388, ENSG00000229421, ENSG00000229462, ENSG00000229582, ENSG00000229666, ENSG00000229862, ENSG00000230003, ENSG00000230124, ENSG00000230138, ENSG00000230140, ENSG00000230201, ENSG00000230310,
ENSG00000230385, ENSG00000230400, ENSG00000230515, ENSG00000230530, ENSG00000230658, ENSG00000230661, ENSG00000230731, ENSG00000230866, ENSG00000230918, ENSG00000231084, ENSG00000231113, ENSG00000231154, ENSG00000231207, ENSG00000231304, ENSG00000231547, ENSG00000231726, ENSG00000231802, ENSG00000231878, ENSG00000231909, ENSG00000231933, ENSG00000231991, ENSG00000232022, ENSG00000232098, ENSG00000232104, ENSG00000232118,
ENSG00000232174, ENSG00000232298, ENSG00000232334, ENSG00000232515, ENSG00000232791, ENSG00000232848, ENSG00000232873, ENSG00000232879, ENSG00000232912, ENSG00000232953, ENSG00000233010, ENSG00000233018, ENSG00000233058, ENSG00000233189, ENSG00000233387, ENSG00000233396, ENSG00000233483, ENSG00000233766, ENSG00000233797, ENSG00000233830, ENSG00000233858, ENSG00000234397, ENSG00000234494, ENSG00000234614, ENSG00000234663,
ENSG00000235013, ENSG00000235020, ENSG00000235021, ENSG00000235214, ENSG00000235237, ENSG00000235267, ENSG00000235286, ENSG00000235354, ENSG00000235408, ENSG00000235497, ENSG00000235522, ENSG00000235790, ENSG00000235944, ENSG00000236008, ENSG00000236021, ENSG00000236107, ENSG00000236352, ENSG00000236527, ENSG00000236604, ENSG00000236677, ENSG00000236858, ENSG00000236888, ENSG00000237021, ENSG00000237054, ENSG00000237073,
ENSG00000237263, ENSG00000237298, ENSG00000237363, ENSG00000237380, ENSG00000237436, ENSG00000237646, ENSG00000237879, ENSG00000237945, ENSG00000238138, ENSG00000238166, ENSG00000238215, ENSG00000238221, ENSG00000238279, ENSG00000239281, ENSG00000239332, ENSG00000239523, ENSG00000239736, ENSG00000239944, ENSG00000239969, ENSG00000240180, ENSG00000240875, ENSG00000241026, ENSG00000241146, ENSG00000241572, ENSG00000241907,
ENSG00000241990, ENSG00000242163, ENSG00000242507, ENSG00000242736, ENSG00000243024, ENSG00000243295, ENSG00000243491, ENSG00000244086, ENSG00000244361, ENSG00000244541, ENSG00000244573, ENSG00000244879, ENSG00000245322, ENSG00000245552, ENSG00000245904, ENSG00000245958, ENSG00000246095, ENSG00000246250, ENSG00000246323, ENSG00000247199, ENSG00000247317, ENSG00000247570, ENSG00000247699, ENSG00000247844, ENSG00000248101,
ENSG00000248161, ENSG00000248275, ENSG00000248717, ENSG00000248727, ENSG00000248846, ENSG00000248949, ENSG00000248993, ENSG00000249031, ENSG00000249216, ENSG00000249345, ENSG00000249540, ENSG00000249572, ENSG00000249686, ENSG00000249738, ENSG00000249740, ENSG00000250061, ENSG00000250222, ENSG00000250244, ENSG00000250264, ENSG00000250299, ENSG00000250304, ENSG00000250678, ENSG00000250771, ENSG00000250938, ENSG00000250962
